Relations of Homo sapiens IL32 in curated interaction databases, through Pathway Commons

IL32 interacts with ANKRD13D (BioGRID) [PMID 33961781]; BCL6 (BioGRID) [PMID 25245533]; BMPR1A (BioGRID) [PMID 33961781]; C1QB (BioGRID) [PMID 25178676]; CEBPA (IntAct) [PMID 23814099]; CEP350 (BIND) [PMID 15615782]; CSNK1G2 (BioGRID) [PMID 33961781]; FGFR1 (BioGRID) [PMID 33961781]; FGFR2 (BioGRID) [PMID 33961781]; GLUL (BIND) [PMID 15604093]; HSPA8 (BioGRID) [PMID 25178676]; ITGB5 (BIND) [PMID 15604093]; KCTD9 (BIND) [PMID 15604093]; KPNA5 (BioGRID) [PMID 25178676]; MEP1B (IntAct) [PMID 27180358]; NCOA1 (BIND) [PMID 15604093]; NDFIP1 (BioGRID) [PMID 33961781]; NDN (BioGRID) [PMID 25178676]; NQO2 (BioGRID) [PMID 25178676]; NR0B2 (BIND) [PMID 15604093]; PRDX6 (BIND) [PMID 15604093]; PRKCD (IntAct/BioGRID) [PMID 23814099, 24396867, 24996056, 25178676, 29050245]; PRKCE (IntAct/BioGRID) [PMID 24996056, 25178676, 25245533]; PROX1 (BIND) [PMID 15604093]; PRTN3 (IntAct/DIP/HPRD) [PMID 16488976].
IL32 interacts with PSMC5 (BIND) [PMID 15604093]; PTPRD (BioGRID) [PMID 33961781]; RAC1 (BioGRID) [PMID 31871319]; RAC3 (BioGRID) [PMID 31871319]; RANBP9 (BIND) [PMID 15604093]; RHBDD2 (IntAct/BioGRID) [PMID 32296183]; RPL4 (BioGRID) [PMID 25178676]; RXRA (BIND) [PMID 15604093]; RXRB (BIND) [PMID 15604093]; RXRG (BIND) [PMID 15604093]; SNRNP70 (BioGRID) [PMID 25178676]; STX10 (BioGRID) [PMID 33961781]; STX12 (BioGRID) [PMID 33961781]; STX6 (BioGRID) [PMID 33961781]; TUT1 (BioGRID) [PMID 25178676]; USP33 (BioGRID) [PMID 33961781]; VAMP3 (BioGRID) [PMID 33961781]; VHL (BioGRID) [PMID 29050245]; ZBTB16 (BioGRID) [PMID 25178676]; ZFPM2 (BioGRID) [PMID 25178676].